Set: cell-cell junction assembly (GO:0007043)
Species: Drosophila melanogaster
Database: FlyEnrichr library GO Biological Process GeneRIF
Set type: genes linked to the term through PubMed papers that mention both

Genes (16):
wg Notum Tusp scrib sdk mts tsr pix hpo CYLD baz Rap1 Nrx-1 Strip Magi cno
